Gene set: pharyngeal epithelium
Species: Danio rerio
Database: FishEnrichr library Phenotype GeneRIF Predicted zscore
Set type: genes predicted for the term from their co-expression with genes already linked to it

Genes (86):
- ackr3b (atypical chemokine receptor 3b)
- ajuba (ajuba LIM protein)
- akt2 (AKT serine/threonine kinase 2)
- amotl2a (angiomotin like 2a)
- and1 (actinodin1)
- arf1 (ARF GTPase 1)
- atp1a1a.2 (ATPase Na+/K+ transporting subunit alpha 1a, tandem duplicate 2)
- bmp2a (bone morphogenetic protein 2a)
- boc (BOC cell adhesion associated, oncogene regulated)
- cd2ap (CD2 associated protein)
- cdh2 (cadherin 2, type 1, N-cadherin (neuronal))
- cdon (cell adhesion associated, oncogene regulated)
- cemip2 (cell migration inducing hyaluronidase 2)
- cfl1l (cofilin 1 (non-muscle), like)
- col11a2 (collagen, type XI, alpha 2)
- col12a1b (collagen, type XII, alpha 1b)
- col18a1a (collagen type XVIII alpha 1 chain a)
- col1a1a (collagen, type I, alpha 1a)
- col1a1b (collagen, type I, alpha 1b)
- col2a1a (collagen, type II, alpha 1a)
- col4a5 (collagen type IV alpha 5 chain)
- col4a6 (collagen, type IV, alpha 6)
- creb3l2 (cAMP responsive element binding protein 3 like 2)
- dld (deltaD)
- dlx3b (distal-less homeobox 3b)
- dusp6 (dual specificity phosphatase 6)
- epha4a (eph receptor A4a)
- ephb4b (eph receptor B4b)
- erbb3a (erb-b2 receptor tyrosine kinase 3a)
- ewsr1a (EWS RNA binding protein 1a)
- fbn3 (fibrillin 3)
- fgfr2 (fibroblast growth factor receptor 2)
- foxi3a (forkhead box I3a)
- frem1b (Fras1 related extracellular matrix 1b)
- frem3 (Fras1 related extracellular matrix 3)
- fzd2 (frizzled class receptor 2)
- fzd7a (frizzled class receptor 7a)
- gfpt1 (glutamine--fructose-6-phosphate transaminase 1)
- gli1 (GLI family zinc finger 1)
- gli2a (GLI family zinc finger 2a)
- gli2b (GLI family zinc finger 2b)
- gpc4 (glypican 4)
- grhl1 (grainyhead like transcription factor 1)
- hmcn2 (hemicentin 2)
- igf2bp1 (insulin like growth factor 2 mRNA binding protein 1)
- isl2a (ISL LIM homeobox 2a)
- ism1 (isthmin 1)
- itga8 (integrin subunit alpha 8)
- itgav (integrin subunit alpha V)
- jupa (junction plakoglobin a)
- kremen1 (kringle containing transmembrane protein 1)
- lama5 (laminin subunit alpha 5)
- lamb1a (laminin subunit beta 1a)
- lfng (LFNG O-fucosylpeptide 3-beta-N-acetylglucosaminyltransferase)
- lum (lumican)
- meis1b (Meis homeobox 1 b)
- meis3 (myeloid ecotropic viral integration site 3)
- mmp11a (matrix metallopeptidase 11a)
- myh9a (myosin, heavy chain 9a, non-muscle)
- naca (nascent polypeptide associated complex subunit alpha)
- net1 (neuroepithelial cell transforming 1)
- notch3 (notch receptor 3)
- ntn2 (netrin 2)
- pard6gb (par-6 family cell polarity regulator gamma b)
- pax9 (paired box 9)
- plod1a (procollagen-lysine, 2-oxoglutarate 5-dioxygenase 1a)
- ptch2 (patched 2)
- rab11a (RAB11a, member RAS oncogene family)
- rhbg (Rh family B glycoprotein)
- rpl5a (ribosomal protein L5a)
- shhb (sonic hedgehog signaling molecule b)
- slit3 (slit homolog 3 (Drosophila))
- smo (smoothened, frizzled class receptor)
- smyhc1 (slow myosin heavy chain 1)
- sox9a (SRY-box transcription factor 9a)
- sp9 (sp9 transcription factor)
- sparc (secreted protein, acidic, cysteine-rich (osteonectin))
- sulf1 (sulfatase 1)
- tfap2a (transcription factor AP-2 alpha)
- tfap2c (transcription factor AP-2 gamma (activating enhancer binding protein 2 gamma))
- thbs4b (thrombospondin 4b)
- tp63 (tumor protein p63)
- wls (Wnt ligand secretion mediator)
- wnt5b (wingless-type MMTV integration site family, member 5b)
- yap1 (Yes1 associated transcriptional regulator)
- znf503 (zinc finger protein 503)
